Gene set: MP:0009142 decreased prepulse inhibition
Species: Mus musculus
Database: Enrichr library MGI Mammalian Phenotype 2017
Set type: genes associated with a phenotype

Genes (118):
Adgrv1, Adra2a, Akt1, Aldh3a2, Arrb1, Aspa, Atf7, Atp1a3, Atp2a2, Atp6v1c1, Avpr1a, Bace1, C9, Ccdc88a, Chst3, Cib2, Clrn1, Clvs1, Comt, Cpe, Crybg1, CSHL1, Ctnna2, Ctnnb1, Ctsc,
Ctsk, Dgcr8, Disc1, Dtnbp1, Dvl1, Ednra, Elmod1, Ermp1, Ezh1, F2rl1, Fabp7, Fam53b, Fkbp10, Foxo3, Frmd5, Fxr2, Fzd3, Gabra3, Gabra5, Gabrq, Gad2, Gipc3, Gna11, Gnb1l, Gria4,
Grm8, Gsk3b, Hdc, Hmgn1, Hmgn3, Hmgn5, Ifi44, Kcnq2, Laptm4b, Tbx1, Lonp1, Lpar1, Lrrc7, Map6, Marveld2, Mat2a, Mdk, Mecp2, Mib2, Mipol1, Mir34a, Mta3, Mag, Nedd4l, Nin,
Nme6, Notch3, Npc1, Nptn, Nrcam, Nrxn1, Nsd3, Ntrk2, Otoa, Pcdh9, Plcb1, Pomk, Ppm1g, Ppp2r5d, Prep, Pten, Retreg3, Cck, Rnf10, S1pr4, Slc12a6, Slc24a5, Slc2a3, Slc6a1, Snap25,
Sorbs2, Srgap3, Srr, Stard10, Timp2, Tmem108, Tmod2, Tmtc4, Tprn, Trib2, Tulp3, Tyrobp, Vdr, Ywhaz, Zdhhc17, Zdhhc8, Zfp521, Zic2
